Organism: Homo sapiens
Source: Harmonizome dataset DepMap CRISPR Gene Dependency
Set type: cell line
Association: gene-cell line associations by sensitivity of cell line to gene knockdown
Measurement: relative cell proliferation

Genes (1635):
B3GALT5, TAS2R31, CHRNA2, ZGLP1, KLRC4, WNT16, CELSR1, IFNAR1, HLA-DRB5, GAD2, ZNF440, KCND2, LONP2, PYGB, PNPLA4, KYAT3, OPRM1, GALNT3, SHISA6, ATP8A1, MATN2, NDNF, SLC23A2, GDPD4, BCAT2,
USP43, GLYATL1, PLXDC2, MORC4, KRT39, RABL3, C2CD2L, LNPK, SHISAL1, NLRP7, TTPA, ALKBH8, OSGEPL1, LEAP2, CPED1, EIF5A2, MSANTD4, SPIN4, PLAC1, MT4, MAP3K13, KLHL24, PHLDB1, OCM, SPINK6,
VAMP7, FAM171A1, KPRP, DPYSL4, LRRC63, KDM6B, DNAJC3, REPS1, GPNMB, UBE2Q2, FAT1, MIGA1, S1PR2, WDFY2, GSG1L, RBBP9, HSD17B11, PLXNA1, GNPAT, ACAT1, CPXM2, ZMYM1, ABCC4, MAPK8, MTM1,
ACOD1, SLC27A1, FNBP1, KTN1, CST1, AQP3, GUCY1A2, KCNRG, ATAD2B, NR3C2, KANK1, BRCC3, NUB1, MGARP, WDR17, NES, GALR1, ITPRID2, CAMK2A, SERPINH1, BEST4, NPY1R, CARD18, TSHZ1, FLG,
DNAJC10, PCP4L1, ABCB1, CALHM6, GCG, ERICH3, WASF3, FOXQ1, ZNF239, ARLN, ATP13A3, EVC2, ZNF789, FAM149A, LCOR, RSF1, AREG, TRIQK, C11orf65, ZNF660, ANKS4B, TGFB2, TTC17, HK3, PTPRS,
NALCN, MAGI3, LPCAT1, PDGFD, MAPK10, SLC7A3, NOX3, DTWD1, SLC26A9, ABL2, NKAIN2, CAV1, UGT2B17, PLK3, STK38L, METTL18, VGLL3, UGT2B28, BOD1L2, SLC27A3, CLVS1, SLC22A1, COL27A1, ADAD1, EEF2K,
ADAM2, HDAC4, DEFB124, SAMD9, LCA5, TDRD6, PRAP1, DRP2, CORO2A, MAN2B2, SOCS2, CFAP141, SLC26A4, ATP6V1E2, EPM2A, MET, GPR78, ZNF727, GREM2, NKAIN4, CHMP2B, MMP11, SPP1, MOGAT3, HS3ST1,
LRP2, UNC5C, ADD2, COL5A2, ABTB1, CYP3A5, PDLIM5, KBTBD3, DHRS1, SPTLC3, GPR83, SOX14, MORN5, GNG12, ARAP3, CLDN15, EDA2R, PDZD9, HIGD1C, EVPL, ARHGDIB, SENP2, PUS7, ALDH3A2, CSRNP3,
GBP6, C8orf82, OTOG, LONRF3, LRRK2, ZNF654, CD86, ADAMTS19, BCKDHA, PNP, AEBP1, ARHGAP8, CATSPERB, PCDH17, NELL1, CADPS2, KCNJ8, SULT1A2, ZNF318, C1QL1, PPARG, DGKQ, PCDHA5, RND3, BRD3,
ADGRE3, ERCC5, PSAP, THAP9, APOBEC3D, C9orf43, TNIP3, DOCK3, SMO, LOX, RRP1B, SLC12A7, GUCY2C, RNF32, KIAA0319L, OGFRL1, TMEM102, STAG3, ADGRV1, C6, PRR12, PTK2B, GIPC2, GCK, CD248,
GRIK3, ALOXE3, RIMBP2, PLA2G7, MEIG1, MRC1, DISP3, PROM2, PLD3, CYTH3, TENM3, PCDHGA2, PRMT6, GFRA4, KCNC1, FXR2, MAS1, GLP1R, TAFA1, TRAPPC14, HTR1E, TTC16, BHLHE41, ZKSCAN1, WDFY4,
KCNN3, RCBTB2, RAG1, TTLL9, MMP8, TMPRSS11D, DRAM1, TMEM185B, RAB6B, TOX3, PLA2G4E, P2RY10, CFAP300, EREG, KIAA0232, RUNDC3A, SLC41A1, NKIRAS2, SLC17A6, ST6GALNAC5, HACD4, ABHD16B, MFSD12, KEL, HOXC13,
KLF11, ZNF148, KRT79, IQSEC2, PDE2A, WFS1, DOCK11, SERINC5, TOPAZ1, ACTBL2, CRTC2, HOXB1, CSMD3, ZFYVE19, ZFPM2, PRG4, ACKR1, TEX47, ABCC8, NIBAN3, HSPA1L, FLAD1, RFX1, KCNG3, NYAP2,
NR4A2, GLIS1, KRT27, SLC6A11, STAT5B, MMUT, TRPV3, ZNF208, PHOSPHO2, CLDND1, ENTPD6, IFITM10, CHST5, S100A3, USP54, HRH1, CLCN3, CHST14, NSD1, KLF13, TRIM56, ABCD3, EEPD1, KPLCE, ATP10A,
FSIP1, SUCLG2, ARMC3, SI, DEDD2, C1orf198, PPP6R1, PPP2R1B, CPXCR1, GIPC1, PPP2R2C, CHAT, WBP2NL, CNNM2, ARSI, PI16, LTAP1, PRAF2, LDAF1, ACSF3, ACRV1, SLC5A12, SPACDR, ZNF804A, MTNR1B,
RPTN, SLC13A5, DRD1, FLOT2, DUSP23, S100A16, RNASE6, EGR1, KRTAP20-1, GRM6, PIK3CG, PNLIP, KRTAP1-5, VKORC1, RASGRF1, TM9SF1, OSBP2, FAM168B, ADAP1, ZNF84, PLCB1, MTA3, ADGRG6, PLEK2, ANO10,
ALDH3A1, RADIL, PNPLA8, TLNRD1, IRF7, ZNF99, CSTF2, B3GAT1, TCEAL2, PZP, H2AP, BNIP3L, DHX58, ZBTB47, HCAR2, ADH7, B3GALT1, TRPC5, EFHB, H3C12, WSCD1, TSKU, ANKRD7, CATSPER3, DCC,
ACE, TCHH, SLC4A4, NEFH, RHOV, IL12RB1, TMEM163, AMER2, AP2A1, CYP2A7, BARHL1, LAT, PDF, SH2D3A, TSHB, ADGRE5, COL24A1, MANSC4, LCLAT1, SLC5A11, PLEKHA1, ALDH8A1, PGLYRP4, HLA-B, SCPEP1,
ZNF646, TMEM60, ADAMTS20, ITGB4, SPP2, OBSCN, GGH, YOD1, TMEM31, AIRE, H1-10, DENND5A, RNASE10, PLEKHF1, NUMBL, HIPK4, ROS1, INA, CYP4X1, CPN1, STX17, GPATCH2L, MPST, GRIA4, RASAL3,
NIPAL4, CASP4, ACAD10, DCAF17, CMA1, CLEC2A, DNER, DISP2, MRTFB, CPLX1, FAM13B, ADAM19, JADE3, GPRC5C, RERGL, FYB1, CAMK2N2, ZNF764, SBSPON, ABCB11, ODF4, DCST2, ANKRD9, CD14, CDK20,
RAB27A, NOVA1, C1QA, MRGPRX2, RECQL, MAPDA, F12, TGFBI, CHD6, VWA3B, TERB2, CT47B1, GPD2, EPHB3, HLA-DQA2, ZFAND2B, PCDHGA11, STC2, RBM47, PYROXD2, ZNF670, NAAA, TMEM252, HSD17B13, ME1,
ADNP2, TLN2, SHISAL2B, KRTAP13-1, RGS19, ICAM5, DLGAP4, APBB1, RBFOX1, RAB40AL, LRRC32, SORL1, SERPINB12, STK32C, SPATC1L, MMP15, SDK1, ALKBH3, TCHHL1, CEP20, PLA2G4B, CCIN, HACD1, CDHR4, FBXO46,
YLPM1, DMBT1, TNFSF12, PBX4, MMP14, ZNF384, NMI, ONECUT3, ALDH9A1, BEND3, HTR7, ADAM12, STPG1, FAM181B, JPH3, GABRA4, PPP1R3F, AMMECR1L, KRT37, NCF2, DPP4, DNAAF11, COMP, GMPR, NRXN1,
DRC1, CRABP1, TMPRSS6, SLC26A1, PTK7, NTSR1, C2CD2, S100A13, DPY19L4, KLC3, TGDS, PAQR3, MUTYH, TCN1, BAAT, CST5, FBXW10, PCDH9, DTD2, LY6G5B, RSAD2, ARPIN, MID2, ESR2, ZSCAN9,
IGFBP7, FBXO33, ARMC9, KCNA3, PLIN2, AKAP8L, ANKMY1, ITFG2, FETUB, MYPOP, COMMD9, MBLAC2, SLC25A15, HPR, LTB, ALG10, ZP2, CAV3, APBB1IP, SASH1, HTR5A, HTR1A, CFAP126, FHIP2B, WDR90,
FOLR1, MAP3K6, ALS2, CNP, MAP3K10, TPM3, NANOS3, CCN1, FARP1, KRTAP19-5, LILRA4, PTH, SLC12A2, PTX3, PEAR1, ANO4, SYNPR, ASAH2, CRYBG1, FRMPD1, RAB39A, OCIAD1, DOK1, NDST1, DHRS7C,
PKP4, MORC3, CUL4B, PLXNB2, HEPACAM, CAPSL, SERTAD2, FOXJ1, NEURL1B, JCHAIN, CORO1B, NUDCD1, CELA2B, FZD10, GAB1, BOC, SIX2, TRIM4, ZAR1, GFOD1, DNMT3L, USP34, MORN2, DYRK2, A4GALT,
CRTAP, SPIB, HHATL, ABCA6, STK16, APPL1, ACTL10, SLC26A7, GREB1, S100Z, S100A1, MVP, ABAT, EXTL1, SLAIN1, ATP11C, SPRED1, ABCC9, R3HCC1, BHMT2, TMEM201, CHRM5, C5, DENND1A, GGA2,
GPR174, SLC9A5, IL22RA1, C11orf91, HHIPL1, PNMT, DNAH14, DEGS1, IL1B, PNMA8A, PDE8A, TEX12, PCDHGA5, LELP1, RTN2, CADM4, RRP8, WWC2, PCDHB10, CYBC1, VDAC2, ENOX2, SNX27, BCAS3, AQP1,
EVA1C, BPHL, ABCC5, ARB2A, IGF2BP3, PLCH2, DSCAML1, NCMAP, CARD16, HPDL, LPCAT4, NT5C1B, ZDHHC5, ADAT1, FCHO2, COL11A2, ORMDL1, LINS1, PIGG, ANKRD46, MAN2B1, IGSF9B, SH2B3, VSTM2A, SYCP2,
NINJ2, CCDC160, TAS2R46, RIMS3, KLHL21, NMS, GPANK1, LRRC4C, P2RY2, NEK6, CSMD2, GLCCI1, YY2, BRME1, NPR1, ALPP, FABP4, COBLL1, C2orf78, BLCAP, IQCF6, PHYHIP, PNMA5, SYN3, SLC25A35,
CR1L, CRYGB, EVI2B, NOS1AP, ERBB4, GABRR1, TMEM70, RHOC, ZBTB24, CILK1, DACT2, AP4M1, PTPRO, SLC22A3, KCTD1, SPIN1, PILRB, DUSP5, XYLB, NCOR1, CDH20, VAMP2, SALL1, SLC3A1, PAPOLG,
BEND6, MAGEF1, BPNT2, GOLT1A, KLHL25, CKLF, ATP13A1, INPPL1, SARAF, SGCG, NKIRAS1, PHF20, MIMS2, TSPAN31, GDPD2, CDC42EP5, COL14A1, ADPRHL1, SPEG, ZDHHC1, STAP1, SECTM1, SLC26A8, NOTCH1, KRTAP25-1,
SOX30, CLK1, OSR1, CELF4, AQP5, KCNK5, GRID1, TEAD3, SYDE2, GCNT2, CCDC138, C1orf53, MGMT, MKRN3, LHB, TM4SF19, ZNF517, ZNF512, ANKEF1, ATP2A1, ZBTB45, TUBA1A, ATP7A, HGSNAT, DLK2,
THBS1, RPS6KA1, TEX44, PUS7L, HAT1, ALOX12B, VTCN1, NXNL2, TMEM91, TLL2, SLC31A2, RNF212B, BRINP2, GPR135, TGM1, MAGEB5, OGDHL, KLK6, ARFGEF2, ZNF620, RWDD3, ITPKB, SPRY2, GRIA3, SNTA1,
BCL6B, PANK3, GALNT5, USP27X, GPX3, EXD2, ANKRD13B, DHCR7, HCAR3, IRX2, CAPS2, SLC36A4, POU3F4, CBLB, YAF2, ANKRD34C, TTC7A, OLIG3, GRIK5, SEC14L4, PLPP7, KCTD17, F2RL1, DZIP1L, LTB4R2,
GJA5, HTR2B, GALR3, LYPD4, PRSS27, HMGXB3, FCN1, GLG1, CCDC9B, PDIA4, TXLNB, RNF135, HOXA10, PIGY, AUH, BBS5, SAXO5, TP53BP1, RBMXL2, SLC61A1, MAPK11, HTR4, KRTAP29-1, PRICKLE2, ATP8B4,
CACNA2D3, TLE6, TRAT1, APOBEC3H, CNIH3, MAZ, PLPP5, DNAH2, WASF1, SHBG, PRKAR1B, IL16, FZD1, VWDE, KCNA2, MBOAT1, OVOL2, HLA-DOA, LRRIQ3, KLHL36, HSF2BP, CASP7, C9orf40, COL4A5, TIPE3,
HECA, ZNF730, S100A8, GCHFR, AGBL1, TM6SF1, PTF1A, MACF1, SNTG2, PHETA1, SSUH2, PAQR9, NRXN3, CDCA2, MCM8, CEP128, SLC7A4, PIGC, PTRH2, ATF6, PSME4, KCNA6, LDHC, ATXN7L1, ANKRD28,
TGM6, LAMTOR1, B9D1, GZF1, NSDHL, GPR65, DNAJC15, NIPA2, FAM151B, NPY5R, CFB, PRKCA, CCL2, TASOR, CLDND2, HEATR4, PAIP2, ARHGAP35, CCER1, ZNF30, PRTFDC1, ARSD, SRI, CDH13, GCC2,
POU4F1, AAGAB, PLIN1, ABCB8, NAT2, SEC11C, JPH1, NUAK2, MTRES1, CYP4F22, ZDHHC24, ARSH, TBC1D10B, HAS1, TSPAN5, HLA-DRA, SLC18A3, CD164, APOA2, IRS4, ZNF768, RPS6KB2, NRROS, MTCL1, ADAMTSL3,
ZDHHC13, OPRK1, PCSK9, SLC5A2, AAK1, TACR3, SLC2A3, SRPK2, RHEX, MAP3K12, CD1A, CCDC166, MAP3K5, PECR, HDAC10, CACHD1, PPM1H, ZACN, C2orf42, SERPINB5, LAMTOR5, CCDC62, SLC29A4, MINPP1, SERPINB2,
RBM5, PRSS1, STYK1, PRDX3, RPA4, SLFN12, WDR93, TMC4, CHN2, ATM, HPS1, MRC2, CNTNAP5, ACACB, IL17RA, RFLNA, ZNF528, ALOX5AP, RERG, ZNF26, CASQ2, KRT73, EZR, THBD, SOCS1,
HPSE, TMEM62, ATXN2, SLC7A10, PLXND1, APLP1, NEU3, MAP1LC3B2, PARP14, NMUR2, ZNF786, SLC38A1, TNRC6A, LTN1, LIMK1, ALG3, SGTB, HBP1, DGUOK, SUMF2, NACAD, WTIP, DIAPH2, CGNL1, HMGCLL1,
FAM25A, SIGIRR, HAS2, LCMT2, EBLN1, FBXW5, SHB, PSTPIP2, BLTP1, LRFN1, TFAP2C, PPP1R21, ZC3H14, CAPN7, IFIT5, FZD9, PCNP, BLOC1S2, UBL4B, RHOG, GIMAP6, NAV1, GPR45, GDAP2, HAO2,
SLAMF6, PPIC, LOXHD1, IMPG2, TMPRSS11F, MORF4L2, TIPE1, ATP4A, ZBED11, CYP2S1, TCHP, PPP1R42, MYEOV, GPR176, KCNG1, USP1, TEAD1, ARHGEF5, RASSF7, CLEC4C, HS3ST4, APH1A, DSEL, TRIM50, IL6R,
CDHR1, AQP10, KDM1A, SIPA1L3, MYO7A, PROK1, VAMP3, ZBTB5, XPO7, KIF26B, GABRE, CLDN5, KCNN4, RBM23, ITGB6, SCAMP2, ANXA4, SEMA4A, ZNF219, CDH7, ELAPOR1, NINL, B3GNT6, PGAP6, RAB11FIP4,
KLK15, SFT2D1, ZNF326, PLA2G5, CHRNB4, JUP, VCPIP1, TAFA5, CAPN12, UGT2B15, MYOCD, SLC16A10, BTD, NXNL1, ASTL, EPHX4, RNF151, PTBP3, NACC1, UHRF2, ME3, HEXA, PRSS16, COL5A1, CFHR2,
FAM229B, FCSK, AXDND1, NPHP4, KIF25, SCARA5, DLX1, DDR2, KDELR1, KCNJ9, ZNF808, SMG9, TRIR, CPSF4L, ANGPTL2, SLA2, SH3GL1, ALLC, ERICH6, KCNV2, RASAL2, ANKS3, CASP14, DCST1, NPBWR1,
PRR11, ST3GAL1, SLC35D3, EZH1, RAB1A, MANF, VN1R4, FSCN2, PTGER3, SPATA20, ZNF668, IFTAP, KCNQ1, DUSP21, ZFX, PTGIR, GALNT1, POU3F1, MAP6, MCHR2, MBLAC1, C1orf116, FBN2, TMTC4, MTTP,
AACS, TMEM151B, TMEM128, ZBTB7B, TDRKH, DOC2A, RASGRP4, SP4, PVR, RCN3, UBA7, KRTAP13-2, NFATC1, ADAMTSL2, ZNF839, CFAP58, CALCR, EMILIN1, PAX1, HSPBP1, ANKHD1, KCNG2, CIPC, GLDC, GRM1,
P4HA2, UACA, TVP23A, B3GNT7, BMP5, PIK3C2B, FNDC1, TMEM107, RPRM, SLC40A1, LHX5, ZNF729, SFRP1, TRAPPC9, UAP1, MYO9A, PHKB, CHAC2, CLDN1, SLC8A2, TMC3, TSHZ2, TAGAP, USF2, GPR158,
UTS2R, SGSH, TUBA3C, EPHA4, HUS1B, TESK2, NYAP1, LMOD2, ARF6, SP1, NFIL3, DGAT2L6, DPEP3, STK31, CHN1, AOX1, ATXN2L, ZSWIM4, DCLK2, ANKRD34A, GATA6, FIBCD1, SLC12A6, AMY2A, IER2,
TTR, SLCO1B1, RALYL, ARFGAP2, NRG1, NUP37, CHSY1, OPRD1, CDON, AJM1, LDLR, LEMD3, PPP1R14D, RESF1, HOMER3, PSMD9, RYR2, CAPG, GOLGA4, YBX3, NGFR, PLSCR1, CRIPT, NEO1, PUSL1,
CHKA, XCR1, HGD, TRPM2, ATXN3L, S100A12, ARHGAP39, ASTN2, SULT4A1, PABPC5, BRICD5, NPAS2, ACACA, GDE1, CPNE2, GGACT, LAMA2, FBXL22, HTR1F, ADPRS, HEY1, ANG, ZNF138, NACC2, ZNF419,
KCNA7, CCDC170, IL18BP, ZNF772, PSG5, MANEAL, KCNT2, SLC35B3, SCYL3, CNEP1R1, MEST, PPP1R3C, AFF3, DGKB, CELF3, GNAL, UGT2A1, LYPD6B, PLPBP, DENND4B, LYSMD2, SAMD4B, PIM1, TOR1B, C8B,
CPNE4, CLIP2, RPS6KA6, TNFAIP6, SERPINB10, PCK2, STK3, SPRYD3, DAZAP2, ARPC2, ENTREP1, CAB39, ASIC5, VPREB3, OCA2, FLRT2, KLHL15, IBTK, CLU, KIF7, TMPRSS3, TMTC2, ZDHHC18, PIKFYVE, USB1,
MAP7D1, FGL2, DNAJC18, RFPL4B, SNAP25, PIRT, AOC2, ACER3, KRTAP9-6, PTPRB, TIE1, GATAD2B, EIF5B, DCLK1, TRAF1, GPRASP1, MRI1, CREB3L1, KRT19, CD68, ZNF708, MCOLN2, DNTT, CDK13, CXXC5,
PHRF1, KPNA7, SBK2, NECAB1, PLP1, LAMC3, LMF1, ZMYM4, MB21D2, EPM2AIP1, ZC2HC1A, ACTRT1, LYLDT1, RDH14, LRSAM1, SERAC1, MIEF2, CREG2, MEPE, PLCZ1, PGM1, ZBTB16, EEF1AKMT2, ARPC5L, WNT9B,
NPHP3, ARMS2, NUDT6, MAP1LC3A, MSRB1, A4GNT, CCM2L, ARHGAP19, FAM153A, JKAMP, ABHD4, PLBD1, AFAP1L1, CRNN, WDR11, PTPN4, PRADC1, CCDC85C, ZNF224, HOXC9, MYOT, EGR4, MDGA1, PFN3, C19orf84,
KIR3DL1, GPR26, INHA, MYG1, NCR2, FAHD1, CHD9, SCYL2, SLC38A8, PDZD4, GLT6D1, MYO18B, HSF4, LMO4, TLR6, SNX8, ARSF, CLCA2, PLS3, UBAP2L, ZNF92, CDK17, HERC2, CD55, HOXC12,
RMDN3, STEAP2, ID3, SLC1A5, ATP6V0D2, ISLR2, NCOA5, COP1, TLDC2, RGS6, SLC35E4, SUMO3, FMNL3, GFPT2, PSAPL1, DCTPP1, ACSS3, RAB43, MAGEA4, ARL8B, NRGN, ADAMTS3, WASHC2C, ITGB7, KLHL38,
EPB42, MYL10, COL9A1, TRIM45, DMRT1, CISH, KRTAP1-1, SULT1B1, SOX21, TUBAL3, PIK3R2, HTR1D, ADAMDEC1, HRK, DRD3, PRSS58, EGLN3, INHBB, RORC, PBOV1, DUSP29, SLC9A2, KLHL34, BBOX1, JPH4,
LRRC8E, IGSF8, USP25, STRADA, UBE2Q1, ELFN2, REDIC1, FANK1, JPH2, WNT3, SPTBN4, MADD, VSIG10L, CHD3, SLC37A1, MAGEB10, AKAP8, TRIP10, TRERF1, NECTIN4, TRABD, MIEF1, MAGI2, CSRP2, NR1H3,
CAMSAP3, RDH11, SLC4A5, FBXO40, KMT5C, RTP2, UXS1, PNISR, PCDHAC1, ALMS1, IL36R, PEAK1, IFNA10, MPIG6B, DDB2, CPLX2, KCNS2, ATP10D, TMEM144, PPARA, MEF2D, LRFN5, PCDHGB2, RHBDF2, AP5S1,
SLC24A2, CP, SYNE2, ETNPPL, GPATCH3, SYDE1, UVSSA, CD93, SIRAL2, PHLPP2

Gene list: NCIH1993
Lung Adenocarcinoma cell line (Cancer Dependency Map)
Link: https://depmap.org/portal/cell_line/ACH-001137
